Compound: GW709042A
Species: Homo sapiens
Database: DSigDB
Evidence: kinase inhibitor profiling, GSK panel

Targets (2):
- KIT (KIT proto-oncogene, receptor tyrosine kinase): 14.94% of control activity at 1uM
- RET (ret proto-oncogene): 12.96% of control activity at 1uM; 9.79% of control activity at 1uM
